# Diamond-Blackfan anemia 9

Organism: Homo sapiens
Source: Rat Genome Database disease ontology annotations
Evidence codes: EXP inferred from experiment; IAGP association of genotype and phenotype

A Diamond-Blackfan anemia that has material basis in heterozygous mutation in the RPS10 gene on chromosome 6p21.31.

Genes annotated directly (2):
- PHLDB1 (pleckstrin homology like domain family B member 1): IAGP from ClinVar PMID:25741868
- RPS10 (ribosomal protein S10): EXP from CTD; IAGP from OMIM

Identifier: DOID:0111884
Synonyms: DBA9; RPS10-related Diamond-Blackfan anemia
Parent terms: is a autosomal dominant disease; is a Diamond-Blackfan anemia
